Organism: Homo sapiens
Source: Probes & Drugs

Targets (4):
- ADRA2A (adrenoceptor alpha 2A): biochemical pActivity 7.11
- ADRA2B (adrenoceptor alpha 2B): biochemical pActivity 7.11
- ADRA2C (adrenoceptor alpha 2C): biochemical pActivity 7.11
- PNMT (phenylethanolamine N-methyltransferase): biochemical pActivity 6.01

Compound: PD179124
